GO term: cupric reductase (NADH) activity
Species: Candida albicans SC5314
Database: Gene Ontology annotations
Description: Catalysis of the reaction: 2 Cu2+ + NADH = 2 Cu+ + H+ + NAD+.
Identifier: GO:0008823
Parent terms: is a oxidoreductase activity, acting on metal ions, NAD or NADP as acceptor
Aspect: molecular function
Evidence codes: IMP mutant phenotype

Genes annotated directly (2):
- FRE10 (Fre10p): enables, IMP PMID:21823165
- FRE7 (Fre7p): enables, IMP PMID:21823165
